GO term: 4-galactosyl-N-acetylglucosaminide 3-alpha-L-fucosyltransferase activity
Species: Mus musculus
Database: Gene Ontology annotations
Description: Catalysis of the reaction: GDP-beta-L-fucose + beta-D-galactosyl-(1,4)-N-acetyl-D-glucosaminyl-R = GDP + 1,4-beta-D-galactosyl-(1,4)-[alpha-L-fucosyl-(1,3)]-N-acetyl-D-glucosaminyl-R.
Identifier: GO:0017083
Synonyms: galactoside 3-L-fucosyltransferase activity
Parent terms: is a alpha-(1->3)-fucosyltransferase activity
Aspect: molecular function
Evidence codes: EXP inferred from experiment; IBA biological aspect of ancestor; IDA direct assay; IEA electronic annotation; ISO sequence orthology; ISS sequence or structural similarity

Genes annotated directly (3):
- Fut4 (fucosyltransferase 4): enables, EXP PMID:11485743; IEA; ISS; IBA; 1 more
- Fut7 (fucosyltransferase 7): enables, ISS; IBA; ISO
- Fut9 (fucosyltransferase 9): enables, IDA PMID:12626397; IEA; ISS; IBA; 1 more
